GO term: regulation of microtubule-based movement
Species: Dictyostelium discoideum
Database: Gene Ontology annotations
Description: Any process that modulates the rate, frequency, or extent of microtubule-based movement, the movement of organelles, other microtubules and other particles along microtubules, mediated by motor proteins.
Identifier: GO:0060632
Parent terms: is a regulation of microtubule-based process
Regulates: regulates microtubule-based movement
Child terms with annotated genes: regulation of organelle transport along microtubule (1)
Aspect: biological process
Evidence codes: IBA biological aspect of ancestor

Genes annotated directly (1):
- DDB_G0289701 (WD40-like domain-containing protein): involved in, IBA

Further genes annotated to more specific terms (1):
racC
